# diabetic cataract

Organism: Rattus norvegicus
Source: Alliance of Genome Resources disease annotations
Evidence codes: IEA electronic annotation

A cataract that is characterized by loss of lens transparency secondary to hyperglycemia related to diabetes mellitus.

Associated genes (1):
- Gsr (glutathione-disulfide reductase): marker via orthology, IEA based on GSR (Hsa)

Identifier: DOID:13328
Parent terms: is a cataract; is a Diabetes Complications
